KNCN (Homo sapiens): relations recorded in MSigDB transcription factor motif sets

KNCN has its expression controlled by AHR; ELK1; MYOD1; PAX5; REPIN1; TCF12; TFAP4; UBP1.